# protein N-acetylglucosaminyltransferase activity

Organism: Arabidopsis thaliana
Source: Gene Ontology annotations
Aspect: molecular function
Evidence codes: IMP mutant phenotype; TAS traceable author statement

Catalysis of the reaction: UDP-N-acetyl-D-glucosamine + protein = UDP + 4-N-(N-acetyl-D-glucosaminyl)-protein.

Genes annotated directly (2):
- CGL1 (alpha-1,3-mannosyl-glycoprotein beta-1,2-N-acetylglucosaminyltransferase): enables, IMP PMID:8278542
- SPY (Tetratricopeptide repeat (TPR)-like superfamily protein): enables, TAS PMID:10529823

Identifier: GO:0016262
Synonyms: protein N-GlcNAc transferase activity; UDP-N-acetyl-D-glucosamine:protein beta-N-acetyl-D-glucosaminyl-transferase activity; UDP-N-acetylglucosamine-peptide N-acetylglucosaminyltransferase activity; uridine diphospho-N-acetylglucosamine:polypeptide beta-N-acetylglucosaminyltransferase activity; uridine diphosphoacetylglucosamine-protein acetylglucosaminyltransferase activity
Parent terms: is a acetylglucosaminyltransferase activity; is a catalytic activity, acting on a protein
